Gene group: PRD class homeoboxes and pseudogenes
Species: Homo sapiens
Database: HGNC gene groups
Description: References: PMID:17963489.
Identifier: HGNC group 521
Parent terms: subgroup of Homeoboxes

Members (122):
ALX1, ALX3, ALX4, ARGFX, ARGFXP1, ARGFXP2, ARX, CRX, DMBX1, DPRX, DPRXP1, DPRXP2, DPRXP3, DPRXP4, DPRXP5, DPRXP6, DPRXP7, DRGX, DUX4L1, DUX4L10, DUX4L11, DUX4L12, DUX4L13, DUX4L14, DUX4L15,
DUX4L16, DUX4L17, DUX4L18, DUX4L19, DUX4L2, DUX4L20, DUX4L21, DUX4L22, DUX4L23, DUX4L24, DUX4L25, DUX4L26, DUX4L27, DUX4L28, DUX4L29, DUX4L3, DUX4L31, DUX4L32, DUX4L33, DUX4L34, DUX4L35, DUX4L36, DUX4L37, DUX4L4, DUX4L40,
DUX4L41, DUX4L42, DUX4L43, DUX4L44, DUX4L45, DUX4L46, DUX4L47, DUX4L48, DUX4L49, DUX4L5, DUX4L50, DUX4L51, DUX4L52, DUX4L6, DUX4L7, DUX4L8, DUX4L9, DUXA, DUXAP1, DUXAP10, DUXAP2, DUXAP3, DUXAP4, DUXAP5, DUXAP6,
DUXAP7, DUXAP8, DUXAP9, DUXB, ESX1, GSC, GSC2, HESX1, HOPX, ISX, LEUTX, MIXL1, NOBOX, OTP, OTX1, OTX2, OTX2P1, PAX2, PAX3, PAX4, PAX5, PAX6, PAX7, PAX8, PHOX2A,
PHOX2B, PITX1, PITX2, PITX3, PROP1, PRRX1, PRRX2, RAX, RAX2, RHOXF1, RHOXF2, RHOXF2B, SEBOX, SHOX, SHOX2, TPRX1, TPRX1P1, TPRX2, TPRXL, UNCX, VSX1, VSX2
